Organism: Sus scrofa
Source: Gene Ontology annotations
Aspect: biological process
Evidence codes: IBA biological aspect of ancestor; IEA electronic annotation; ISS sequence or structural similarity

Genes annotated directly (8):
- BFSP2 (beaded filament structural protein 2): involved in, IBA; IEA
- DES (desmin): involved in, ISS; IBA; IEA
- GFAP (glial fibrillary acidic protein): involved in, IBA; IEA
- KRT20 (keratin 20): involved in, ISS
- KRT71 (keratin 71): involved in, IBA; IEA
- NEFL (neurofilament light chain): involved in, IEA; ISS
- TCHH (trichohyalin): involved in, IEA; IBA
- VIM (vimentin): involved in, ISS; IBA

Genes annotated directly: involved in, IBA (54):
- KRT79 (keratin 79)
- LOC100737030 (keratin, type I cytoskeletal 42)
- KRT24 (keratin 24)
- KRT23 (keratin 23)
- LOC100523123 (keratin, type II cuticular Hb1)
- KRT35 (keratin 35)
- KRT74 (keratin 74)
- LOC110255272 (keratin, type I cytoskeletal 14-like)
- KRT34 (keratin 34)
- LOC102164968 (keratin, type II cytoskeletal 6C)
- KRT5 (keratin 5)
- KRT1 (keratin 1)
- AGFG1 (ArfGAP with FG repeats 1)
- PRPH (peripherin)
- KRT77 (keratin 77)
- KRT73 (keratin 73)
- INA
- KRT3 (keratin 3)
- LOC100515166 (keratin, type I cytoskeletal 13)
- KRT27 (keratin 27)
- KRT25 (keratin 25)
- KRT75 (keratin 75)
- KRT72 (keratin 72)
- KRT10 (keratin 10)
- LOC100737483 (keratin, type II cytoskeletal 6A)
- KRT32 (keratin 32)
- KRT26 (keratin 26)
- KRT28 (keratin 28)
- KRT17
- KRT2 (keratin 2)
- KRT40 (keratin 40)
- LOC100621639 (keratin, type II cuticular Hb6-like)
- KRT39 (keratin 39)
- LOC100155249 (keratin, type II cytoskeletal 2 oral-like)
- LOC100524022 (keratin, type II cuticular Hb5)
- LOC106507258 (keratin, type II cuticular Hb6)
- LOC100523670 (keratin, type II microfibrillar, component 7C)
- LOC100626722 (keratin, type II cytoskeletal 7)
- KRT80 (keratin 80)
- LOC100621844 (keratin, type II microfibrillar, component 7C)
- KRT4 (keratin 4)
- LOC100621351 (keratin, type II cytoskeletal 5-like)
- KRT15 (keratin 15)
- LOC100623387 (keratin, type I microfibrillar, 47.6 kDa)
- A0A287BH52
- KRT84 (keratin 84)
- LOC110260665 (keratin, type II cytoskeletal 6A-like)
- LOC100516036 (keratin, type I cuticular Ha3-II)
- KRT82 (keratin 82)
- LOC100525573 (keratin, type II cuticular Hb5-like)
- KRT19 (keratin 19)
- KRT78 (keratin 78)
- LOC110255312 (keratin, type I cytoskeletal 14)
- KRT12 (keratin 12)

Genes annotated directly: involved in, IEA (6):
KRT18, BFSP1, DSP, EPPK1, KLHL24, MTM1

Further genes annotated to more specific terms (4):
PKP2, NEFM, NEFH, PKP1

GO term: intermediate filament organization
Control of the spatial distribution of intermediate filaments; includes organizing filaments into meshworks, bundles, or other structures, as by cross-linking.
Identifier: GO:0045109
Synonyms: intermediate filament organisation
Parent terms: is a intermediate filament cytoskeleton organization; is a supramolecular fiber organization
Child terms with annotated genes: intermediate filament bundle assembly (6)
